# PMC8567280-EMBR-22-e53014-s008.xlsx-PC3 TIP5 Bound promoter-Unnamed 4 BAZ2A

Organism: Homo sapiens
Source: Enrichr library Rummagene transcription factors
Set type: gene sets mined from supplementary tables of open-access papers
Resource: https://rummagene.com/

Genes (409):
ATG4D, FAM25C, KRTAP12-2, CDH9, CTRB1, AHCTF1, DDB1, PXMP4, PAH, IRF4, PRR15L, MS4A12, PABPC1, NALF2, FUT2BP, FUT2, ELAVL4, APOBEC3H, LRRC14, PAK3, ADRB3, SLC6A2, OTOP1, RIN1, CGB2,
PPP1R3A, TF, NRROS, FBP2, CPE, RAX, MINAR1, WTIP, LCE1B, ZNF846, TEKT2, OSGIN1, ERG, KHDRBS2, SPO11, OR7C1, SMIM22, ANGPTL7, NECAB1, CCL21, PTGDR, SOX1, AVPR1A, OTOP2, SYCE1L,
RAB17, ADAMTS14, LTF, PHEX, ADAMTS20, TEKT4, NUDT2, SNN, SYNM, FOXD4, SNAP91, CTRB2, TLX3, LGALS7B, OSGIN2, PCDHGA12, CRYBB3, KRTAP10-2, CILP, C1QB, KLHL38, GET4, DES, FAIM2, CLDN25,
FLT1, GAS7, ACVR1C, FIGLA, PCDHA2, MAB21L1, INSYN2A, FOXD4L5, THTPA, ST6GALNAC5, COL2A1, NXPH1, CHL1, UROC1, KRT9, ADCY1, SORCS3, GPER1, GNS, KRTAP10-11, CLDN18, GRM5, CDHR4, CMTM2, ARHGAP36,
POU2AF3, PDX1, ZNF582, NPTX2, ZNF729, NMBR, HRK, ZIC3, KRTAP10-9, GNAO1, GPRIN2, SLC38A4, SVEP1, SELENOV, MYO1H, VBP1, CCDC126, MPO, KCTD19, NFAM1, GJA4, CFAP92, BTBD19, PCDHA1, PROM1,
AHSP, KRTAP10-3, ARL10, KLF8, FOXI2, PHYHIP, LCE1E, BEX3, DMPK, TM6SF1, MYOD1, CT45A9, ALPG, LHFPL5, PROK2, KCND3, PCDHGC5, DYSF, KCNK5, LGALS9C, CA5A, GEMIN6, HSPB7, EVX2, TGFBR3,
FAM110D, LSR, TEX29, TKTL2, PCDHB5, SLC26A8, HAMP, DCAF12L1, SH3GL2, KRTAP10-1, TAC3, MTMR7, ZFP36L1, CLDN17, PRICKLE2, FMR1NB, FOXE1, ADPRM, PABPC3, LTBR, PIGX, APOBEC3F, OR7C2, BEND2, ZNF208,
KRTAP10-6, SOBP, H2BW1, RAB11FIP4, KRTAP10-8, SEMA4D, CT45A1, APOBEC3B, S100PBP, FBXO24, KIF19, LRRC25, GNA15, PRPF3, SLC2A2, KLK7, TSSK2, PCDHGA11, NKX2-4, TSPYL6, FIBIN, SLC24A4, PNPLA5, SMIM17, LCN10,
HTR1B, FOXD4L1, GSTM1, KRT33A, SLC60A1, TFDP1, OR10S1, LGALS7, ZNF420, SLC25A2, CLDN10, TRMU, RNF212, MAN2B2, OR52N2, SHISA7, CFAP46, CLVS2, HUS1B, PDE10A, CT45A2, CLN3, KY, KRTCAP3, TMPRSS12,
ALPI, TIAM1, RTN4RL1, OTP, NEXMIF, TNFRSF10B, CEACAM4, OR51S1, CALHM4, LRRTM1, CCK, CFAP54, AQP8, ZNF107, PRM2, MAP10, LGALS9B, POU4F1, AHCY, TM4SF5, TMEM94, PACSIN1, KCNQ3, AEBP2, KRTAP10-12,
GOLM2, LRRC52, TFDP3, ZNF91, COL11A1, CLN6, TRH, COL4A5, ALPP, CT45A6, EDN3, LRRIQ4, RBMXL2, CT45A5, FGF16, JOSD2, CT45A3, TRIM60, KRT81, ITGA11, FOXD4L6, MRAS, AOX1, GSTM5, TNFRSF10D,
LAYN, LCE1C, HIPK4, P2RX2, IL31, PCDH17, HOATZ, PCDHA8, CHRD, CXCL6, PABPN1L, KRTAP10-4, OR2L13, DNAJB8, FAM25G, APOBEC3D, CGB5, SIX6, PLEK, TEKT3, NTF3, RAB39B, DCAF12L2, FOXD4L3, HHIPL1,
ST8SIA1, HS3ST4, CEACAM16, PARP16, ZNRF3, CGB3, GRIN3A, CGB8, SOX5, CGB7, GHSR, CT45A10, AIRE, LRRC72, PCDHA6, ZNF99, LHB, CDC25B, TSPYL1, FUT9, OTUD6A, YY2, TAC1, B4GALNT4, BARX1,
DIO1, CGB1, SKOR1, CT45A7, CNFN, STRA8, KIT, RTN4R, SHKBP1, REEP2, RASGRP3, AP1S1, APOBEC3G, SPACA1, DGKZ, TRIM67, ADAD1, DCHS2, BRSK2, KRTAP12-3, TNFRSF10A, SLC6A19, PLK5, SELENOI, FAM25A,
CT45A8, PCDH19, AKAP14, CETN1, GBP5, IL36R, NCAN, ENPP5, BPNT1, PAK5, SALL1, TMEM178B, TCL1B, CIZ1, DTX1, CIDEA, OTX2, SPAG6, TRPM5, TMEM119, DRD5, HOXD10, PCDHAC1, TNFRSF10C, PDZD4,
GLDN, POPDC1, MT2A, PNLIPRP2, SLC6A8, VAT1L, ZBTB16, MT1X, FOXD4L4, ADGRL4, KRTAP10-5, CEACAM3, MSX1, GRM3, EBI3, DUS4L, NLRP12, CYP4F3, ADAMTS18, DNAAF10, DGKK, P3H3, ECRG4, NOTO, ZIC2,
NRG1, SLC22A3, LGALS9, KRTAP10-10, GDF7, NRG3, CXCL5, SLC4A3, DNHD1

Study: PMC8567280
